microRNA set: pancreatic juice secretion
Species: Homo sapiens
Database: miEAA, miRPathDB GO Biological process mature

microRNAs (2):
hsa-miR-6076 hsa-miR-6797-3p
